# PMC6509138-42003 2019 405 MOESM4 ESM.xlsx-Comparison TASol-exclusively Down In TA

Organism: Homo sapiens
Source: Enrichr library Rummagene signatures
Set type: gene sets mined from supplementary tables of open-access papers
Resource: https://rummagene.com/

Labelled down (99):
- PTPN3 (protein tyrosine phosphatase non-receptor type 3)
- NDUFA6 (NADH:ubiquinone oxidoreductase subunit A6)
- MPZ (myelin protein zero)
- SLC27A1 (solute carrier family 27 member 1)
- DHRS4L1 (dehydrogenase/reductase 4 like 1 (pseudogene))
- TMEM65 (transmembrane protein 65)
- NDUFS2 (NADH:ubiquinone oxidoreductase core subunit S2)
- SUCLG2 (succinate-CoA ligase GDP-forming subunit beta)
- ATP5F1A (ATP synthase F1 subunit alpha)
- MT-CO2 (mitochondrially encoded cytochrome c oxidase II)
- MYOC (myocilin)
- ATP5MG (ATP synthase membrane subunit g)
- UBAC1 (UBA domain containing 1)
- NT5C1A (5'-nucleotidase, cytosolic IA)
- ALDH5A1 (aldehyde dehydrogenase 5 family member A1)
- ATP5F1C (ATP synthase F1 subunit gamma)
- FTH1 (ferritin heavy chain 1)
- NDUFB3 (NADH:ubiquinone oxidoreductase subunit B3)
- ACTN2 (actinin alpha 2)
- PGAM2 (phosphoglycerate mutase 2)
- UQCRC2 (ubiquinol-cytochrome c reductase core protein 2)
- NDUFA5 (NADH:ubiquinone oxidoreductase subunit A5)
- PRXL2A (peroxiredoxin like 2A)
- ATP5ME (ATP synthase membrane subunit e)
- NDUFS8 (NADH:ubiquinone oxidoreductase core subunit S8)
- FASTKD4 (FASTK mitochondrial RNA regulator 4)
- UQCRB (ubiquinol-cytochrome c reductase binding protein)
- DHRS4L2 (dehydrogenase/reductase 4 like 2)
- NDUFB8 (NADH:ubiquinone oxidoreductase subunit B8)
- OGDH (oxoglutarate dehydrogenase)
- NDUFS1 (NADH:ubiquinone oxidoreductase core subunit S1)
- ACO2 (aconitase 2)
- SLC37A4 (solute carrier family 37 member 4)
- NDUFA10 (NADH:ubiquinone oxidoreductase subunit A10)
- ABCB8 (ATP binding cassette subfamily B member 8)
- TNNI2 (troponin I2, fast skeletal type)
- SOD2 (superoxide dismutase 2)
- COX5A (cytochrome c oxidase subunit 5A)
- HINT1 (histidine triad nucleotide binding protein 1)
- SMOX (spermine oxidase)
- MACROD1 (mono-ADP ribosylhydrolase 1)
- COX5B (cytochrome c oxidase subunit 5B)
- LRPAP1 (LDL receptor related protein associated protein 1)
- NDUFAB1 (NADH:ubiquinone oxidoreductase subunit AB1)
- NIPSNAP2 (nipsnap homolog 2)
- FUNDC2 (FUN14 domain containing 2)
- NME1 (NME/NM23 nucleoside diphosphate kinase 1)
- ACAD9 (acyl-CoA dehydrogenase family member 9)
- NDUFA2 (NADH:ubiquinone oxidoreductase subunit A2)
- SAR1B (secretion associated Ras related GTPase 1B)
- PDHB (pyruvate dehydrogenase E1 subunit beta)
- PPP3CB (protein phosphatase 3 catalytic subunit beta)
- CYC1 (cytochrome c1)
- GAPDH (glyceraldehyde-3-phosphate dehydrogenase)
- MAOB (monoamine oxidase B)
- TMEM109 (transmembrane protein 109)
- PPIA (peptidylprolyl isomerase A)
- ATP5MF (ATP synthase membrane subunit f)
- UQCR10 (ubiquinol-cytochrome c reductase, complex III subunit X)
- SLC25A11 (solute carrier family 25 member 11)
- UQCRQ (ubiquinol-cytochrome c reductase complex III subunit VII)
- ATP1B1 (ATPase Na+/K+ transporting subunit beta 1)
- COX6B1 (cytochrome c oxidase subunit 6B1)
- APOO (apolipoprotein O)
- MAOA (monoamine oxidase A)
- COX7C (cytochrome c oxidase subunit 7C)
- MYL1 (myosin light chain 1)
- UQCRC1 (ubiquinol-cytochrome c reductase core protein 1)
- NLRX1 (NLR family member X1)
- MT-ND4 (mitochondrially encoded NADH dehydrogenase 4)
- ATP5PD (ATP synthase peripheral stalk subunit d)
- MT-ND1 (mitochondrially encoded NADH dehydrogenase 1)
- APOBEC2 (apolipoprotein B mRNA editing enzyme catalytic subunit 2)
- COX7A1 (cytochrome c oxidase subunit 7A1)
- PPP1R7 (protein phosphatase 1 regulatory subunit 7)
- NDUFS4 (NADH:ubiquinone oxidoreductase subunit S4)
- MPC2 (mitochondrial pyruvate carrier 2)
- ATP1A1 (ATPase Na+/K+ transporting subunit alpha 1)
- KGD4 (alpha-ketoglutarate dehydrogenase subunit 4)
- ALDH1A1 (aldehyde dehydrogenase 1 family member A1)
- ACTN3 (actinin alpha 3)
- PRDX5 (peroxiredoxin 5)
- ATP5PF (ATP synthase peripheral stalk subunit F6)
- NDUFS3 (NADH:ubiquinone oxidoreductase core subunit S3)
- NDUFV1 (NADH:ubiquinone oxidoreductase core subunit V1)
- BDH1 (3-hydroxybutyrate dehydrogenase 1)
- NDUFA9 (NADH:ubiquinone oxidoreductase subunit A9)
- MB (myoglobin)
- ECI1 (enoyl-CoA delta isomerase 1)
- MT-ND5 (mitochondrially encoded NADH dehydrogenase 5)
- HIBCH (3-hydroxyisobutyryl-CoA hydrolase)
- ASPA (aspartoacylase)
- ATP5MGL (ATP synthase membrane subunit g like)
- DLST (dihydrolipoamide S-succinyltransferase)
- NDUFS6 (NADH:ubiquinone oxidoreductase subunit S6)
- PYGM (glycogen phosphorylase, muscle associated)
- CORO6 (coronin 6)
- OBSL1 (obscurin like cytoskeletal adaptor 1)
- DHRS4 (dehydrogenase/reductase 4)

Study: PMC6509138
